Organism: Candida albicans SC5314
Source: Gene Ontology annotations
Aspect: molecular function
Evidence codes: IBA biological aspect of ancestor; IDA direct assay; IMP mutant phenotype

Genes annotated directly (2):
- MDR1 (Mdr1p): enables, IDA PMID:11568478; IBA
- CDR1 (ATP-binding cassette multidrug transporter): enables, IMP PMID:8891134; IDA PMID:15486081

GO term: fluconazole transmembrane transporter activity
Enables the transfer of fluconazole from one side of a membrane to the other. Fluconazole is an antifungal drug used for oral candidiasis and cryptococcal meningitis; it is still under study for treatment of vaginal candidiasis and other fungal infections.
Identifier: GO:0015244
Parent terms: is a alcohol transmembrane transporter activity; is a azole transmembrane transporter activity
